Gene set: proteinaceous extracellular matrix
Species: Homo sapiens
Database: Harmonizome dataset COMPARTMENTS Text-mining Protein Localization Evidence Scores
Description: A layer consisting mainly of proteins (especially collagen) and glycosaminoglycans (mostly as proteoglycans) that forms a sheet underlying or overlying cells such as endothelial and epithelial cells. The proteins are secreted by cells in the vicinity. An example of this component is found in Mus musculus. (Gene Ontology, GO_0005578)
Set type: cellular component
Association: protein-cellular component associations from automated text-mining of biomedical literature
Measurement: association by text-mining

Genes (1519):
FN1, BGLAP, TGFB1, MMP2, ACAN, ALPL, ALPG, ALPP, MMP1, COL1A2, MMP9, TIMP1, DCN, MMP13, COL1A1, SPP1, BMP2, ALB, CCN2, MMP3, TIMP2, TNC, SOX9, FGF2, CD44,
COL2A1, VWF, NID1, PTH, RUNX2, FBN1, COL7A1, SEBOX, BGN, LAMB2, MMP14, LOX, IBSP, IGF1, TTR, SPARC, ITGA2, IL1B, ACE, TNF, COL4A3, COL18A1, SMAD2, COL17A1, INS,
COL3A1, SERPINH1, GP6, CD79A, VCAN, COMP, IAPP, COL4A5, VEGFA, MMP8, PLG, TNFRSF11B, BMP7, TGFB3, CD34, ELN, FMOD, SMAD3, SP7, MMP7, F8, CCL2, COL10A1, IL6, TGFB2,
SDC2, LUM, SELP, PLAU, COL4A1, F3, TIMP3, HBA2, HBA1, SERPINE1, CD68, CD4, IVD, CTSK, ITGA2B, PDGFB, CDH1, PCNA, FGF1, B2M, COL6A1, ACP3, COL4A4, IHH, SMAD7,
DDR2, LYZ, COL5A1, PRNP, DDR1, AKT1, DAG1, CSN1S1, EDA, ICAM1, F2R, APOE, ADAMTS4, ITGA6, HPSE, ADAMTS5, IL1A, FBN2, COL11A1, PPBP, THBS1, SAA1, ITGB1, RARA, BMP1,
COL6A3, PTHLH, APCS, ACHE, LAMA2, LAMB3, LAMC2, PLAT, PF4, MFAP2, TSPO, COL11A2, COL11A2P1, MPO, MMP12, FGF7, NOS3, PTGS2, PEPD, THY1, F2, COL9A2, MUL1, SRC, JUN,
ADAMTS3, TNFSF11, MATN1, BMP4, PCLAF, COL9A1, COL6A2, COL5A2, NPHS1, VCAM1, CRP, SOD2, CXCL12, ITGA5, DSPP, IL10, ELANE, FBLN2, TIMP4, CALCA, FTH1, TGFBR2, COL9A3, GDF5, COL4A2,
VCL, SERPINC1, ITGA1, FTL, NGF, PRG4, NID2, IL17A, CD36, COL14A1, CTSS, SOST, LEP, PPARG, CTSB, KERA, ITGB3, PLOD2, REN, FBLN1, LGALS3, NPPA, P3H1, TNMD, ESR1,
EDN1, GOT1, TF, MBL2, LAMA5, GOT2, LTBP1, BMP6, MEOX2, COL4A6, MET, FOXP3, SFTPD, HGF, GJA1, CRTAP, IL4, ANGPT1, ITGA3, CST3, ACTB, MRC2, ITGB4, GLB1, MMP25,
CAT, CXCL8, THBS2, ACTG1, TNXA, TNXB, CASP3, ITGA4, LAMC1, FLT1, MGP, S100A4, CMA1, HPX, LTBP2, SAA2, EGFR, TP53, VDR, KNG1, FOS, CSF2, IVL, AKR1B1, IGFBP3,
HSPG2, TGFBI, ITGAM, COLQ, PXN, IL1RN, PLCG2, GDF6, CCR2, SMAD4, SYK, SDC1, SOX5, TGFBR1, PTGS1, MMP10, NR3C2, NPHS2, ILK, SOX6, RAC3, RAC1, MAPK8, GAPDH, COL8A1,
KRT14, ESAM, LTBP3, FBLN5, MATN3, AMELX, AGTR1, MAPK3, AFP, AMELY, DNTT, NOG, CDH2, TNFRSF1B, OSM, FLG, CSN2, EMILIN1, FCN2, ANXA5, CCL3, KDR, EDNRA, LAMA4, IGKV1-17,
MFAP5, TJP1, GFAP, MATK, AAAS, STAT3, AGER, CTSL, LOXL2, HBEGF, RPSA, TBXAS1, COL8A2, C3, COL13A1, SRY, VEGFC, KRT19, NOTCH1, TBXA2R, SCARB2, OGN, POSTN, MMP16, BMP3,
HIF1A, MAPK14, PGF, LALBA, CCND1, C1S, FRAS1, CTSD, LAMA1, SCARB1, GDF7, B3GAT1, DMD, TINAG, CHAD, LOXL1, AGT, GCG, DKK1, LDLR, CD40LG, HAS2, MATN2, CTSG, PLOD1,
HAPLN1, MGAM, BCHE, CD151, CDH5, ITGAV, PTGDS, F12, SERPINF2, ADAMTS13, FREM1, ENO2, LTF, SELE, IL13, GGT1, PRTN3, PLCL1, DECR1, TG, ADAMTS1, ACE2, LAMA3, TGM2, OPTC,
GPX1, CXCL1, GGT2P, PRELP, IL2, PLOD3, C1R, LYVE1, ITM2B, APP, MCAM, IGF2, MMP19, ANGPT2, HRAS, COL12A1, APOA1, TLR4, ERBB2, MMP11, PLA2G1B, FREM2, FBL, RPS19, NCAM1,
PCOLCE, LOXL3, VASP, KRT3, DPYD, DPT, BSG, GPX4, FGFR3, GPX5, SFTPC, FBXL20, BCAM, TAGLN, GSN, JAK2, MB, DLX5, OCLN, CCN1, MMD, FGFR1, KRT18, PPIB, TAC1,
COL15A1, LAX1, KRT10, RDH11, PTGIR, SHBG, PHYH, FBN3, FKTN, CHI3L1, RECK, PDGFRB, MAPT, KLK3, MPV17, PTH1R, THPO, PROM1, LAIR1, ITGB2, MTOR, C5AR1, FGFR2, FURIN, DPP4,
ACTA1, F5, SHH, ETS1, MUC1, SLC45A2, ITGB8, FCN3, MYH11, C1QA, CDC42, WT1, MYOD1, PTCH1, ADRA1D, EFEMP2, MMP26, EGR1, LGALS1, CCL5, THBD, HMOX1, NOTCH4, CNMD, MIA,
GRB2, NES, FGF23, CYP2E1, NOTCH3, MEPE, HLA-C, CTHRC1, SDC4, CCN3, COL19A1, ITGAL, IGFBP5, AHSG, FKBP10, KRT12, SERPINB1, MSTN, TNFRSF1A, HMGB1, RXFP1, LOXL4, MASP1, ZNF469, ITGB6,
MASP2, CD40, CXCL10, KRT8, DNAH8, P4HB, JAG1, PGR, LAIR2, IGF1R, KLKB1, ADM, NOX4, HRH2, SMTN, ECM1, P4HA1, MYOG, NANOG, VSX1, CD9, STAT6, MUSK, LRP2, NGFR,
FBLL1, CFHR5, CCL13, LRP5, IDO1, MSX2, ITGA7, ADIPOQ, PRL, BAX, ITGB7, COL5A3, ASPN, CDH11, TLR2, SCX, LAMB1, WNT5A, NPPB, LMX1B, RNASEH2A, IFNA1, SELL, MBTPS1, CALD1,
F9, MME, F7, PTGES, PDPN, MBP, CXCR4, ROCK1, POMC, FREM3, CLEC1B, WNT3A, CFP, FRZB, COL25A1, LTBP4, KRT7, GSTA3, DSP, EPYC, PAX7, FCN1, TSKU, APOC2, BDNF,
SP1, CXCR3, MYLK, LAP3, GSTA4, CD47, GSTA2, TTN, RETN, GSTA1, CCR1, COL27A1, CD63, SLC2A1, GDNF, NPR1, IGHV3-30, SDC3, CALCR, FCGR2A, FST, CFH, GUCY2C, HSPA4, RNASE3,
HTT, CILP, CCR5, POMGNT1, PTEN, GUSB, VEGFB, IGFBP1, ROCK1P1, EFEMP1, SEMA3A, RLN1, CXCL5, FAP, CAV1, COX5A, UTS2, FANCL, ADGRG1, PTGER4, SYNPO, MYOCD, CXCR2, GP1BA, HTRA1,
EIF2AK3, TBX21, LARP6, PRSS1, MMP28, AMBN, P4HA2, NPS, S100A9, CCL4, MUC5B, NOS2, ZHX2, TRIAP1, EMILIN2, VIP, SYP, STAT1, SLC25A16, GP9, IRS1, TERT, CCL18, RETNLB, CCL11,
IL32, CDKN2A, LEPR, PROS1, AMTN, SST, PIK3C2A, TBX1, PRIMA1, PTPN11, SMAD5, ANG, ENG, CADM1, ADAMTS2, ESR2, KRT5, UTRN, AR, UMOD, GATA4, GJB6, CP, MATN4, SCGB1A1,
FGF10, PTN, LPA, MMP15, FASLG, HNF4A, AMBP, MCM8, CDKN1A, CD69, CTSC, TGM4, CYP11B2, NR3C1, MIR21, POMT1, COCH, IFITM5, PAX1, GREM2, CLDN1, COL6A5, CD86, ENAM, PTPRO,
SERPINA1, CALM1, MBTPS2, IL11, MIF, TFG, PDE5A, KIR2DL2, MKI67, HMGA2, TLL1, PREP, CALM2, CD2AP, HACD1, ZNF384, PSMC6, CA2, CALM3, HLA-DRB1, APOB, CLDN7, GAS6, CFB, NPPC,
MDK, INSR, GPI, HAVCR1, MRC1, ADAMTS10, DSG3, OMD, CSTB, CR1, CTRL, FCGR2B, CCN4, CEMP1, KRT15, FGF9, CFD, CABIN1, MAP2K3, TWIST1, APOA2, NF1, FLNA, THUMPD1, IL3,
REG1A, CLEC4D, DSG1, SERPINF1, HPR, PMEL, DES, CSF1R, LATS1, CALR, SFN, ABCG2, COL24A1, CCN6, GLI1, HGD, LPL, PHEX, PROX1, CCL20, HAS1, TYMP, C1QBP, TPM1, FUT4,
PI3, ID1, SIRT1, FGF4, FYN, LYN, NAMPT, IFNA2, PTK2, THBS4, NRP1, CD163, ANGPTL4, HSD3B1, IGFBP7, MGAT4C, AEBP1, PDGFC, LCN2, IGFBP2, ARG1, CHRD, PDGFRA, KHDRBS3, CRYAB,
ALOX5, ITGA10, PRDM5, CD80, F2RL1, MAG, HSD11B2, ICAM2, GNRH1, F13A1, ADAMTS14, TAP1, GH1, TSHR, SRF, HLA-DRB4, GAST, IL18, NFKBIA, TGM1, SOCS3, HAND2, SFRP1, DNM2, NELFCD,
ADAMTS12, SOD3, CBS, FOXF1, ACTA2, HEBP1, PAX2, GDF10, ANXA2, CYP2B6, FKRP, CD19, DUOX1, PARP1, TMSB4X, KRT13, TP63, IGLV7-43, APOH, PKD1, RAPSN, DCLK3, NTN1, BTK, OPLAH,
GREM1, CLDN5, MMP17, LCP2, CREB1, CXCL13, PLA2G4A, TFRC, RICTOR, HOXD3, MGAT5, SMAD6, HDAC9, OLR1, ODAM, NTN4, CREB3L2, SERPINA4, SMOC1, DST, COL22A1, PDXK, FANCB, DUOX2, SLPI,
LAMC3, EPHB4, AQP4, ITGA11, KLF4, HMGCR, ADAM10, IL5, MIB1, PPARA, CCL7, ABCB4, PAX6, PDGFD, MYH6, KRT4, NFAT5, AREG, F10, PKM, CHGA, BMP5, NCF1, CEBPB, ADCY2,
FOSL1, CNR1, TIE1, KITLG, PDE9A, BCAN, P2RX1, MSX1, TSLP, MLX, HLA-DQB3, PTPN12, FSTL1, WNT10B, PHF6, OAT, MSMB, GSK3B, TAT, SAA4, TRIM37, PCOLCE2, XYLT1, MYH9, NRAS,
ATP6AP2, HP, CLDN11, JUND, IL2RA, AOC2, ZEB1, CCR7, CCL19, COLEC10, ARHGEF1, ENO1, P3H2, GPC1, CYBA, CD5, TH, IFNB1, LPP, PTPRD, OTOL1, TFPI, C1QTNF5, EFS, TINAGL1,
IL6R, KRT1, GRP, LEF1, MYF5, HAS3, PRSS3, MYD88, CYP1A1, VIL1, TNS1, SMURF2, MMRN1, CAST, COLGALT1, AZU1, KRAS, RPS6KB1, CSF1, EFNB1, MPL, KLK1, MFAP4, WNT1, PLA2G2A,
PTPRC, KLF6, FABP4, CYP3A4, NT5E, CXCL2, NAAA, TNFRSF12A, DLL1, BLMH, ANXA7, TNNT2, CXCR1, CTTN, NTF3, GDF2, C1QC, HLA-G, JAK1, EFNB2, CDKN1B, LORICRIN, KRT16, FBRS, GNAS,
HYAL2, PLCG1, KL, FGF5, CXCL9, HEY1, SRRM1, ADAM17, HSPD1, JMJD6, MYOC, PEAR1, CSN3, MRAP, SOX2, NELL1, HPN, ALK, TNFSF10, TLR9, DLK1, CD55, TYRO3, WNT9A, CARD17P,
BCL2, CREB3L1, CST4, IFITM2, NPY, MMP20, XPNPEP1, MKX, NCAN, TECTB, ALCAM, GRHL1, REG3A, KLF10, COLEC12, CDK2, POU2F3, BMPR2, GATA3, SRPX2, VWA2, ADA, RAP1B, FGF18, IRF6,
DLL4, HSP90AA1, MARK3, PABPN1, NFATC1, FLT4, GRAP2, CSNK2B, PNMA2, CD200, CA10, CILP2, MLANA, COLGALT2, MPIG6B, MNX1, COLEC11, SLC26A2, CCR3, CSPG4, IL23A, LTA, ADIPOR1, FERMT1, XYLT2,
ADAM15, PTPRU, PPP1R12A, IL1R1, WARS1, ZEB2, SCGB1D1, MIA3, CX3CR1, ROCK2, AMH, CDK4, SGCA, S100A8, CCBE1, KRT20, PMP22, LPO, CSH2, NPNT, GLI2, PTPN3, ANGPTL2, TYR, PPY,
SAG, NOX1, PAX3, RET, COL21A1, SPHK1, FLRT2, SRRM2, CHST6, SFRP2, TUBA1B, CD58, GPC3, FDCSP, ADAM12, MFGE8, PSEN1, NPHP1, CSTA, SOX17, ADAM9, TNFRSF18, CCL21, ADAMTS9, CYGB,
NAA50, ALOX12, ACTN4, DSEL, TGFBR3, ADORA2A, CASP8, HPSE2, CYP19A1, AQP1, IL7, MYBL2, ID2, CTLA4, SPINT1, NCF1C, ERBB3, HAND1, ACKR5, AQP5, HACL2, RUNX1, PYCR1, FOXC2, ANPEP,
YBX1, CDIPT, CTSH, GHRL, ITGA9, GPANK1, ZBTB16, GAP43, CXCL16, AVP, TLR3, C1QTNF1, TUFT1, CX3CL1, PDGFA, HRG, CXCL6, AOC3, SIX1, CHAT, EPAS1, EXT1, RFX5, PDE4A, CD276,
ST14, PGC, GFER, CRK, CCR6, VASH1, SERPING1, VAV1, SHC1, SNCB, CNTF, CLU, PLN, RNASE1, AXL, CLEC2A, RRAS, PROCR, HABP2, CD99L2, PTPA, CHRFAM7A, ANTXR2, GATA6, SPP2,
C5, TGFA, HLA-B, CDSN, MPZ, PTPRN2, CTF1, EDNRB, TUBA1A, CCM2, KRT17, AFF2, SERPINE2, CLEC12A, ATR, TXNL1, TNFSF13B, ODC1, CERT1, BCKDHA, TMEM51, ADAMTSL4, PYCR2, CASP9, RFXANK,
PYCR3, NOTCH2, KLF5, MAPK1, ATXN3, JUNB, MTHFR, CCL17, CD81, CXCL11, SLC23A2, B4GALT6, CRYAA, COL6A6, SEMA3C, SIX2, PAGE1, PRF1, S100B, HEY2, HCK, CD109, ADAMTSL2, GDF11, MCRIP2,
BMP8B, FOXA2, GAL, PDHX, ACYP2, KLK11, SH3BP2, CSH1, ACYP1, CCR4, KNTC1, COL16A1, MAP2K1, FGFR4, PLEK, THEMIS2, AGRN, PTPN22, CD24, EPX, PRODH, PTGIS, MRTFA, PADI4, SMAD9,
ASB2, FSCN1, KLK8, CRIM1, LAMP1, RALA, CRNN, WNT7B, BOC, CXCR5, PPIG, A2M, LMNA, SPON1, SFTPB, BMPR1A, NOTCH2NLA, ALX1, HLA-DRB5, PRND, AATF, CNN1, TNNI3, ANXA1, PDLIM7,
CALCRL, SOX10, WNT10A, BCL2L11, ADGRE5, TMEFF2, NFE2L2, BTC, CBLIF, NPHP3, GP2, SERPIND1, KIT, TLR1, TENM1, YWHAQ, MIXL1, CAPNS1, KAT5, PSMA7, MAPK11, SPOCK3, PRB3, KYNU, GSR,
SGPL1, IDE, MYLK3, WNT7A, UCMA, FGF6, XDH, BLOC1S6, SERPINB2, CHI3L2, MECOM, HYAL1, DOK7, TRPC3, HOXA3, CTNNB1, ATP12A, PKD1P6, SULT2A1, ATP4A, C1QB, GJA5, GPX3, SNAI1, IGBP1,
LCA10, CFAP74, HMMR, THBS3, PRX, SERPINB7, MMRN2, STAP2, CASR, DSC3, SRGN, RELN, USH2A, SPOCK2, TNFRSF11A, G6PD, GPNMB, TWIST2, FGA, B4GALT7, GZMB, LAMB4, NEUROG3, PAPLN, PAK1,
GC, GJB1, PARD6A, CPB2, P4HA3, GHR, SELPLG, DMP1, PROS2P, ABO, CHST5, GLUL, PLAUR, MDM2, IL17RC, FGD1, GFPT1, MST1, PTAFR, FOSB, GIN1, POMT2, HOXB3, MUC4, P4HTM,
ANTXR1, AK7, ROBO2, FPR2, PTGFR, GCFC2, CSK, BACE1, CLEC3B, NTS, NT5C1A, SHF, EPHB1, SEMA4D, CD93, ACVR1, IL22, CCN5, HAT1, HOXA11, HDAC2, MFAP1, AHR, LGALS7, STAT4,
NRG1, GFRA1, ACVR1B, TRIM47, AGTR2, BDKRB2, HDAC4, PTPN1, ARHGEF12, UBIAD1, TRAF6, ADRB1, REL, GJC1, TYK2, RXRA, LPAR1, PRSS21, HES5, BMX, ITIH4, VIM, ATF2, KLK6, IL4I1,
ESM1, IL18BP, KLHL27, EGFL6, CPM, ITGB5, C12orf57, WIF1, NECTIN1, TRPC4AP, RAB42, WNT11, KCNV2, UST, DGKQ, NR1D2, EFNA5, DPP6, CHST3, PERP, LST1, GHRH, RIMS1, ABCC8, PRPF3,
RPGR, POU2F1, PRPH2, DGKA, NR2E3, SEPTIN4, MLEC, CGA, KRT38, GJA8, ZFYVE9, UBR5, DDX6, ACSL1, FNDC1, TXNL4B, AGAP2, SH3PXD2B, ABCA4, SULF1, CARD10, IL26, TECTA, RPIA, SEPTIN7,
APLNR, UROD, CARD16, KRTAP11-1, RBP3, GUCA1A, BDKRB1, TNFAIP2, SCP2, RAN, CDK13, SERPINB6, IL33R, KRTAP1-1, ANOS1, SERPINA2, CALCOCO2, SLC3A2, ABCA3
